microRNA set: UGAAUAG
Species: Homo sapiens
Database: miEAA, miRBase Seed family mature

microRNAs (1):
hsa-miR-5585-3p
